Set: SKG-IIIa
Species: Homo sapiens
Database: Harmonizome dataset GDSC Cell Line Gene Expression Profiles
Description: A immortal human uterine cervix-derived cell line cell that has the characteristics: Cervical carcinoma cell line derived from human. TA-4, CA-4, TPA, placental ALP are positive. Regan isoenzyme producing. p53 normal, p51 mutation (+), HLA-A 2402/.TKG0462(Deposited from Tohoku Univ.). (Cell Line Ontology, CLO_0050923)
Set type: cell line
Association: gene-cell line associations by differential expression of gene across cell lines
Measurement: gene expression by microarray

High expression (132):
CUTC, ATP5IF1, CDKN3, PSMD9, PRCP, FKBP3, CCDC90B, NDUFC2, SLC3A2, INTS12, SRSF9, HSPA4L, BPHL, GLE1, STEAP4, ANKRD2, SOX30, BDKRB1, AARS1, RYR1, OLR1, AGFG1, SLC16A8, HSPA5, GSTP1,
ANKRD53, ETS2, MRPL42, MNAT1, HLCS, PRDM5, OR1F1, EXD2, PLEKHA2, ECM2, DMC1, RNF10, SLC2A9, VTI1B, HIRIP3, WDR41, TESMIN, RARG, SOS2, KDM6A, APOM, FZD10, DNASE1L1, NUTF2, UBA6,
SIRT5, CD8A, CELP, NOL7, BLVRB, SLC7A5, CDKN2D, THAP9, SERPINB3, CDK16, FOS, CDCA3, CENPS, ECI1, SCPEP1, GSTZ1, ADD2, CASP9, RBBP7, ID1, SH3GLB2, ZFPL1, RSF1, SERPINB4, CLIP4,
SRCAP, PTGS1, MBTPS1, AKTIP, HP1BP3, TSPAN1, KCNS1, ZFYVE21, CDK2AP2, FBXW4, TMEM126B, SLC7A2, EIF2AK2, SLC9D1, TMEM14B, LAMC3, SCYL2, ADM2, ECI2, IRF9, TPMT, S1PR5, MYO3A, CSNK1G1, RPL39L,
SUMO3, ALDH3B1, MBNL2, AK1, DDX3X, PSMA3, PITX1, GLRX3, SEL1L, EIF2S3, RAB14, CYP11A1, NDUFB1, ATMIN, LMAN1, ABI2, HMMR, RANGRF, DAO, AVPI1, EML2, SULT1A2, RAB6A, PAQR5, USP10,
ADAM15, SCFD1, MOCOS, ULBP1, MR1, SNX17, RFPL1S

Low expression (247):
IP6K1, ZNF134, AZI2, RPAP1, YIPF3, MLX, CUTA, LETM1, HSPA8, ZNF675, MEA1, NSF, KPNB1, MCOLN1, SH3BGRL, ROBO1, ACLY, GPATCH8, QPCT, MAPK14, SLC4A7, SNRPE, DPAGT1, KCTD7, NOP10,
XAB2, PIK3R1, ARG1, TIMM13, POLR1E, ADH1B, PCDH11Y, SHOX2, UTP14A, UBP1, RXRB, BRD2, ATP13A1, LEFTY1, ATP5ME, DUT, FAN1, PCDHB13, MAU2, VEGFC, CSNK1G2, UFM1, POLR1C, FOXP3, PSME3,
ICE1, WDR4, UBA3, KCNC1, TGOLN2, NIPA2, CBLIF, MAP1S, HLA-DRB4, GABPB1-IT1, HINFP, ANKS1B, C2CD2L, DHX8, DHX15, PLCL2, INSIG1, SCN2B, ETV4, SRF, KCNJ2, CLTA, ZNF587, PTDSS1, DKFZP564C152,
ZPR1, MSTN, TRAPPC2, FGF8, ARHGEF9, PUS3, SHPK, UBAP2, KHDRBS2, SRPK1, UQCR11, ARHGEF18, EPYC, ATP5F1D, TLR7, P2RX2, MYO1F, HIC1, NR1H4, ASIC4, EZH1, SNTB1, RBM19, MRPS10, PRG3,
POLRMT, MTRF1, BYSL, SACS, SAFB2, FRMD4A, OR2J2, NPRL2, DNAAF5, MAD2L1BP, UNC13B, KHSRP, ST3GAL1, LUM, RABAC1, HSPH1, KCNA10, DNAJC15, FXYD1, CDK5R1, HEMK1, SUGP1, CCR1, DNASE2B, SMYD3,
CBLB, MTCH1, RBPJ, HECTD3, TIMM8B, AP3D1, PWP1, HERC2, NLE1, HPR, PIGG, PHACTR1, DCAF13, EIF3J, DCX, PRR15L, EXTL2, PCDHGA1, COX7A1, SLC9A6, CDH12, RPA4, SYP, TRAPPC4, UBA52,
TOX, HOXB8, BMP10, NDUFA13, CCT3, DCLK2, RPIA, PTGDR, CHGB, SLC38A12, ATR, MED16, HSP90AB1, SBSPON, TBCC, CSHL1, DDX10, TTTY1, SLC25A30, CD1B, AHCTF1, KRT24, NOL8, RNF40, KLHL41,
BBS10, NPVF, TUBB1, ARPP19, LSG1, NEUROD2, SNTG1, G6PC3, ATP1A3, KMT2A, UQCRC1, YARS2, PLEKHO1, NDUFB6, LRIG1, HMGCS1, SLC1A7, HOXB5, EIF4E2, ACAD8, TNMD, AMH, GLP1R, MTNR1B, LOC440895,
TAF11, NMRK2, MTR, N4BP2L2-IT2, WT1-AS, TRO, SGTA, MBD3, GON4L, ST8SIA1, TNIP2, PROS1, PTCRA, PLAAT1, PRUNE2, FGF12, MMP24, NPAT, DNAJC7, VPREB1, ERF, FAM89B, APPL1, IPO4, VARS1,
RBM39, OR7C1, ARHGDIA, HNRNPL, NR2F1, DOCK10, CDH2, TMSB4Y, KCNIP4, RNF4, TFRC, FGF7, CRLF2, METTL13, ZMPSTE24, IGL, DOK3, SCLY, DCTN1, BMP5, BPGM, RIT2
